# Abnormal Interleukin Secretion MP:0008568

Organism: Mus musculus
Source: Enrichr library MGI Mammalian Phenotype Level 4 2024
Set type: genes associated with a phenotype
Resource: http://www.informatics.jax.org/

Genes (36):
- Adam17 (a disintegrin and metallopeptidase domain 17)
- Apc (APC, WNT signaling pathway regulator)
- Cacnb3 (calcium channel, voltage-dependent, beta 3 subunit)
- Cacnb4 (calcium channel, voltage-dependent, beta 4 subunit)
- Ccr6 (C-C motif chemokine receptor 6)
- Cd274 (CD274 antigen)
- Cd300lf (CD300 molecule like family member F)
- Cd44 (CD44 antigen)
- Clec4n (C-type lectin domain family 4, member n)
- CMAHP
- Ctss (cathepsin S)
- Dusp10 (dual specificity phosphatase 10)
- Efs (embryonal Fyn-associated substrate)
- Fbn1 (fibrillin 1)
- Fyn (Fyn proto-oncogene, Src family tyrosine kinase)
- Havcr1 (hepatitis A virus cellular receptor 1)
- Hif1a (hypoxia inducible factor 1, alpha subunit)
- Icosl (icos ligand)
- Il13 (interleukin 13)
- Il15 (interleukin 15)
- Il17b (interleukin 17B)
- Il17ra (interleukin 17 receptor A)
- Il17rb (interleukin 17 receptor B)
- Il1rl1 (interleukin 1 receptor-like 1)
- Krt1 (keratin 1)
- Map4k3 (mitogen-activated protein kinase kinase kinase kinase 3)
- Nfatc2 (nuclear factor of activated T cells, cytoplasmic, calcineurin dependent 2)
- Nfatc2ip (nuclear factor of activated T cells, cytoplasmic, calcineurin dependent 2 interacting protein)
- Nfil3 (nuclear factor, interleukin 3, regulated)
- Rnf128 (ring finger protein 128)
- Sigirr (single immunoglobulin and toll-interleukin 1 receptor (TIR) domain)
- Stat6 (signal transducer and activator of transcription 6)
- Stim1 (stromal interaction molecule 1)
- Tlr2 (toll-like receptor 2)
- Tnfsf13 (tumor necrosis factor (ligand) superfamily, member 13)
- Tslp (thymic stromal lymphopoietin)
